Organism: Rattus norvegicus
Source: Gene Ontology annotations
Aspect: biological process
Evidence codes: IMP mutant phenotype; ISO sequence orthology

Genes annotated directly (2):
- Auts2 (activator of transcription and developmental regulator AUTS2): acts upstream of or within, ISO
- Foxp2 (forkhead box P2): involved in, IMP PMID:23426656

GO term: innate vocalization behavior
A vocalisation behavior that is innate, i.e. that does not need to be learned in order to occur.
Identifier: GO:0098582
Parent terms: is a vocalization behavior
